Organism: Mus musculus
Source: miEAA, GO Annotations indirect mature

microRNAs (16):
mmu-miR-15a-5p mmu-miR-19a-3p mmu-miR-19b-3p mmu-miR-297a-5p mmu-miR-297b-5p mmu-miR-297c-5p mmu-miR-340-5p mmu-miR-362-5p mmu-miR-425-5p mmu-miR-466d-5p mmu-miR-466i-5p mmu-miR-466k mmu-miR-466l-5p mmu-miR-466n-5p mmu-miR-758-3p mmu-miR-9-5p

microRNA set: presynaptic dense core vesicle exocytosis (GO:0099525)
